Organism: Mus musculus
Source: miEAA, miRWalk GO mature

microRNAs (46):
mmu-miR-7b-5p, mmu-miR-34a-5p, mmu-miR-30a-5p, mmu-miR-210-3p, mmu-miR-503-5p, mmu-miR-219a-5p, mmu-miR-301b-3p, mmu-let-7b-5p, mmu-miR-362-5p, mmu-miR-24-3p, mmu-miR-223-3p, mmu-miR-141-3p, mmu-miR-34b-5p, mmu-miR-15a-5p, mmu-miR-133a-5p, mmu-miR-541-5p, mmu-miR-195a-5p, mmu-miR-20a-5p, mmu-miR-340-5p, mmu-miR-190a-5p, mmu-miR-200b-3p, mmu-miR-181a-5p, mmu-miR-30e-5p, mmu-miR-26a-5p, mmu-miR-19b-3p,
mmu-miR-124-3p, mmu-miR-181a-1-3p, mmu-miR-106b-5p, mmu-miR-297a-5p, mmu-miR-298-5p, mmu-miR-449a-5p, mmu-miR-149-5p, mmu-miR-146a-5p, mmu-miR-155-5p, mmu-miR-758-3p, mmu-miR-136-5p, mmu-miR-17-5p, mmu-miR-133a-3p, mmu-miR-16-5p, mmu-miR-34c-5p, mmu-miR-9-5p, mmu-miR-497a-5p, mmu-miR-200c-3p, mmu-miR-375-3p, mmu-miR-425-5p, mmu-miR-324-3p

microRNA set: GO0000902 cell morphogenesis
